Structure: endodermal cell
Species: Danio rerio
Database: Alliance of Genome Resources curated wild-type expression
Description: A cell of the inner of the three germ layers of the embryo.
Identifier: ZFA:0009139
Synonyms: endoderm cell
Parent terms: is a anatomical entity; is a cell; part of endoderm
Aspect: zebrafish anatomy

Genes expressed here (40):
- col2a1a (collagen, type II, alpha 1a): (Gastrula:Bud, RNA in situ) PMID:19664615
- foxa1 (forkhead box A1): (Segmentation:5-9 somites, RNA in situ) PMID:20122912; (Pharyngula:Prim-15, RNA in situ) PMID:18776143
- foxa2 (forkhead box A2): (Gastrula:75%-epiboly, RNA in situ) PMID:33197427; (Gastrula:75%-epiboly, RNA in situ) PMID:29275993; 2 more
- foxa3 (forkhead box A3): (Gastrula:Bud, immunohistochemistry) PMID:9895329; (Segmentation:14-19 somites, RNA in situ) PMID:19035351; 4 more
- fscn1a (fascin actin-bundling protein 1a): (Gastrula:75%-epiboly, RNA in situ) PMID:27545838
- gata6 (GATA binding protein 6): (Pharyngula:Prim-15, RNA in situ) PMID:18776143
- her5 (hairy-related 5): (Gastrula:90%-epiboly, RNA in situ) PMID:18394596
- hgfa (hepatocyte growth factor a): (Segmentation:1-4 somites, RNA in situ) PMID:19035351
- met (MET proto-oncogene, receptor tyrosine kinase): (Gastrula:90%-epiboly, RNA in situ) PMID:19035351; (Segmentation:1-4 somites, RNA in situ) PMID:19035351
- mnx1 (motor neuron and pancreas homeobox 1): (Segmentation:10-13 somites, RNA in situ) PMID:15063174; (Segmentation:1-4 somites, RNA in situ) PMID:15063174
- mnx2b (motor neuron and pancreas homeobox 2b): (Gastrula:Bud, RNA in situ) PMID:15063174; (Segmentation:10-13 somites, RNA in situ) PMID:15063174; 1 more
- neurod1 (neuronal differentiation 1): (Segmentation:5-9 somites, RNA in situ) PMID:20122912
- nkx6-1 (NK6 homeobox 1): (Segmentation:1-4 somites, RNA in situ) PMID:20122912; (Segmentation:14-19 somites, RNA in situ) PMID:20122912; 3 more
- nkx6-2 (NK6 homeobox 2): (Segmentation:1-4 somites, RNA in situ) PMID:20122912; (Segmentation:5-9 somites, RNA in situ) PMID:20122912; 3 more
- osr1 (odd-skipped related transcription factor 1): (Pharyngula:Prim-5, RNA in situ) PMID:22129829
- ppp1r12a (protein phosphatase 1, regulatory subunit 12A): (Pharyngula:Prim-15, RNA in situ) PMID:18776143
- rpl11 (ribosomal protein L11): (Hatching:Long-pec, RNA in situ) PMID:23697888
- rpl12 (ribosomal protein L12): (Hatching:Long-pec, RNA in situ) PMID:23697888
- rpl15 (ribosomal protein L15): (Hatching:Long-pec, RNA in situ) PMID:23697888
- rpl18a (ribosomal protein L18a): (Hatching:Long-pec, RNA in situ) PMID:23697888
- rpl19 (ribosomal protein L19): (Hatching:Long-pec, RNA in situ) PMID:23697888
- rpl21 (ribosomal protein L21): (Hatching:Long-pec, RNA in situ) PMID:23697888
- rpl23 (ribosomal protein L23): (Hatching:Long-pec, RNA in situ) PMID:23697888
- rpl23a (ribosomal protein L23a): (Hatching:Long-pec, RNA in situ) PMID:23697888; (Larval:Protruding-mouth, RNA in situ) PMID:23697888
- rpl24 (ribosomal protein L24): (Hatching:Long-pec, RNA in situ) PMID:23697888
- rpl27 (ribosomal protein L27): (Hatching:Long-pec, RNA in situ) PMID:23697888
- rpl28 (ribosomal protein L28): (Hatching:Long-pec, RNA in situ) PMID:23697888
- rpl30 (ribosomal protein L30): (Hatching:Long-pec, RNA in situ) PMID:23697888
- rpl34 (ribosomal protein L34): (Hatching:Long-pec, RNA in situ) PMID:23697888
- rpl35a (ribosomal protein L35a): (Hatching:Long-pec, RNA in situ) PMID:23697888
- rpl36 (ribosomal protein L36): (Hatching:Long-pec, RNA in situ) PMID:23697888
- rpl37 (ribosomal protein L37): (Hatching:Long-pec, RNA in situ) PMID:23697888
- rpl4 (ribosomal protein L4): (Hatching:Long-pec, RNA in situ) PMID:23697888
- rpl6 (ribosomal protein L6): (Hatching:Long-pec, RNA in situ) PMID:23697888
- rpl8 (ribosomal protein L8): (Hatching:Long-pec, RNA in situ) PMID:23697888
- rpl9 (ribosomal protein L9): (Hatching:Long-pec, RNA in situ) PMID:23697888
- sox17 (SRY-box transcription factor 17): (Gastrula:90%-epiboly, RNA in situ) PMID:28658625; (Gastrula:90%-epiboly, RNA in situ) PMID:19035351; 10 more
- sox32 (SRY-box transcription factor 32): (Gastrula:75%-epiboly, RNA in situ) PMID:27545838; (Gastrula:75%-epiboly, RNA in situ) PMID:27077952
- stra6l (STRA6-like): (Segmentation:5-9 somites, RNA in situ) PMID:29176573
- usp9 (ubiquitin specific peptidase 9): (Hatching:Long-pec, RNA in situ) PMID:18041927
